# Asperger syndrome

Organism: Homo sapiens
Source: Human Protein Atlas

Genes (2):
- NLGN3 (neuroligin 3)
- NLGN4X (neuroligin 4 X-linked)
